GO term: fungal-type vacuole membrane
Species: Candida albicans SC5314
Database: Gene Ontology annotations
Description: The lipid bilayer surrounding a vacuole, the shape of which correlates with cell cycle phase. The membrane separates its contents from the cytoplasm of the cell. An example of this structure is found in Saccharomyces cerevisiae.
Identifier: GO:0000329
Synonyms: membrane of vacuole with cell cycle-correlated morphology
Parent terms: is a lytic vacuole membrane; part of fungal-type vacuole
Aspect: cellular component
Evidence codes: IBA biological aspect of ancestor; IDA direct assay; IEA electronic annotation

Genes annotated directly (7):
- ATG18: located in, IDA PMID:37913846 | is active in, IBA
- FET33 (putative oxidoreductase): located in, IDA PMID:21645130
- MLT1 (Mlt1p): located in, IDA PMID:30696744; IDA PMID:11929516; IDA PMID:16178371 | is active in, IBA
- ROA1 (Roa1p): located in, IDA PMID:26975389 | is active in, IBA
- TFP1 (H(+)-transporting V1 sector ATPase subunit A): located in, IDA PMID:25220074 | is active in, IBA
- VPH1 (H(+)-transporting V0 sector ATPase subunit a): located in, IDA PMID:23884420 | is active in, IBA
- YVC1 (Yvc1p): located in, IDA PMID:24368068

Genes annotated directly: located in, IEA (9):
VPS27, CAALFM_C105120WA, CAALFM_CR06090WA, ATG9, IML1, PTC6, HSE1, ATG1, CAALFM_C300170CA

Genes annotated directly: is active in, IBA (53):
- CAALFM_CR03960CA (uncharacterized protein)
- AMS1 (alpha-mannosidase)
- VAC8 (protein anchor)
- YPT7 (Ypt7p)
- TPO3 (spermine transporter)
- CAALFM_C307850WA (uncharacterized protein)
- VMA13 (H(+)-transporting V1 sector ATPase subunit H)
- YCF1 (ATP-binding cassette glutathione S-conjugate transporter)
- VTC4 (Vtc4p)
- CAALFM_C406140CA (uncharacterized protein)
- VAM6
- FTH1 (Fth1p)
- EMP70 (Emp70p)
- NHX1 (bifunctional K:H/Na:H antiporter)
- CAALFM_C700230WA (uncharacterized protein)
- STV1 (Stv1p)
- VMA6
- CTR2 (low-affinity Cu transporter)
- CAALFM_C303690WA (uncharacterized protein)
- FAB1 (1-phosphatidylinositol-3-phosphate 5-kinase)
- CAALFM_CR08200CA (ATP-binding cassette bilirubin transporter)
- AVT7 (Avt7p)
- GTR1 (Rag GTPase)
- AUT7 (ubiquitin-like protein)
- CAALFM_CR01320CA (uncharacterized protein)
- CAALFM_C209870WA (uncharacterized protein)
- CAALFM_CR04610CA (uncharacterized protein)
- CAALFM_C305900WA (cationic amino acid transporter)
- CAALFM_CR03180WA (uncharacterized protein)
- CAALFM_C602180WA (uncharacterized protein)
- FTH2 (Fth2p)
- CAALFM_C105980WA (1-phosphatidylinositol 4-kinase)
- SMF3 (putative divalent metal ion transporter)
- CCC1 (Ccc1p)
- CAALFM_C604110WA (aspartate/glutamate transporter)
- AVT1 (Avt1p)
- PHO8 (Pho8p)
- VTC3 (vacuolar transporter chaperone)
- VCX1 (Vcx1p)
- ZRC1
- CAALFM_C404250WA (uncharacterized protein)
- CAALFM_C403700WA (uncharacterized protein)
- YPT72 (Rab family GTPase)
- CAALFM_C103330CA (uncharacterized protein)
- CAALFM_C400680WA (nucleoside transmembrane transporter)
- TCO89 (Tco89p)
- VMA8 (H(+)-transporting V1 sector ATPase subunit D)
- CAALFM_CR08430WA (uncharacterized protein)
- CAALFM_C404990CA (uncharacterized protein)
- CAALFM_C108780WA (alkaline phosphatase)
- ZRT3
- MNR2 (putative Mg(2+) transporter)
- VAC7 (Vac7p)
